# alpha-1,3-mannosylglycoprotein 2-beta-N-acetylglucosaminyltransferase activity

Organism: Dictyostelium discoideum
Source: Gene Ontology annotations
Aspect: molecular function
Evidence codes: IBA biological aspect of ancestor; IEA electronic annotation; ISS sequence or structural similarity

Catalysis of the reaction: 3-(alpha-D-mannosyl)-beta-D-mannosyl-R + UDP-N-acetyl-alpha-D-glucosamine = 3-(2-[N-acetyl-beta-D-glucosaminyl]-alpha-D-mannosyl)-beta-D-mannosyl-R + H+ + UDP.

Genes annotated directly (3):
- DDB_G0270282 (hypothetical protein): enables, IEA; IBA
- gnt3 (GlcNAc transferase): enables, IEA; IBA
- gnt4 (GlcNAc transferase): enables, IEA; ISS; IBA

Identifier: GO:0003827
Synonyms: alpha-1,3-mannosylglycoprotein beta-1,2-N-acetylglucosaminyltransferase activity
Parent terms: is a acetylglucosaminyltransferase activity; is a catalytic activity, acting on a glycoprotein
